# PE(18:4(6Z,9Z,12Z,15Z)/22:5(4Z,7Z,10Z,13Z,16Z))

Organism: Homo sapiens
Source: Harmonizome dataset HMDB Metabolites of Enzymes
Set type: metabolite
Association: protein-metabolite associations by manual literature curation
Measurement: association by literature curation

Genes (42):
- PLA2G2E (phospholipase A2 group IIE)
- PLD1 (phospholipase D1)
- ATP10D (ATPase phospholipid transporting 10D (putative))
- PLA2G4A (phospholipase A2 group IVA)
- NAPEPLD (N-acyl phosphatidylethanolamine phospholipase D)
- CEPT1 (choline/ethanolamine phosphotransferase 1)
- PLA2G1B (phospholipase A2 group IB)
- ATP11A (ATPase phospholipid transporting 11A)
- ATP10B (ATPase phospholipid transporting 10B (putative))
- PLA2G2F (phospholipase A2 group IIF)
- PLA2G10 (phospholipase A2 group X)
- ATP9A (ATPase phospholipid transporting 9A)
- PLSCR4 (phospholipid scramblase 4)
- ATP8B3 (ATPase phospholipid transporting 8B3)
- PLA2G12B (phospholipase A2 group XIIB)
- PLA2G6 (phospholipase A2 group VI)
- PLA2G3 (phospholipase A2 group III)
- PISD (phosphatidylserine decarboxylase)
- ABHD4 (abhydrolase domain containing 4, N-acyl phospholipase B)
- ATP11C (ATPase phospholipid transporting 11C (ATP11C blood group))
- PEBP4 (phosphatidylethanolamine binding protein 4)
- ATP8B2 (ATPase phospholipid transporting 8B2)
- ATP8B4 (ATPase phospholipid transporting 8B4 (putative))
- PLA2G2D (phospholipase A2 group IID)
- PLSCR2 (phospholipid scramblase 2)
- ATP11B (ATPase phospholipid transporting 11B (putative))
- ATP10A (ATPase phospholipid transporting 10A (putative))
- SELENOI (selenoprotein I)
- PLSCR5 (phospholipid scramblase family member 5)
- ATP8A1 (ATPase phospholipid transporting 8A1)
- PLA2G5 (phospholipase A2 group V)
- PLD3 (phospholipase D family member 3)
- PLD4 (phospholipase D family member 4)
- PEBP1 (phosphatidylethanolamine binding protein 1)
- ATP8A2 (ATPase phospholipid transporting 8A2)
- PLSCR3 (phospholipid scramblase 3)
- PEMT (phosphatidylethanolamine N-methyltransferase)
- PLA2G4B (phospholipase A2 group IVB)
- PLTP (phospholipid transfer protein)
- ATP8B1 (ATPase phospholipid transporting 8B1)
- PLSCR1 (phospholipid scramblase 1)
- PLD2 (phospholipase D2)

Link: http://www.hmdb.ca/metabolites/HMDB09208
